GO term: regulation of mitochondrial membrane potential
Species: Aspergillus nidulans FGSC A4
Database: Gene Ontology annotations
Description: Any process that modulates the establishment or extent of the mitochondrial membrane potential, the electric potential existing across the mitochondrial membrane arising from charges in the membrane itself and from the charges present in the media on either side of the membrane.
Identifier: GO:0051881
Parent terms: is a regulation of membrane potential
Aspect: biological process
Evidence codes: IEA electronic annotation

Genes annotated directly (1):
- mef2: involved in, IEA
